peripheral nervous system myelin maintenance
Homo sapiens, Harmonizome dataset GO Biological Process Annotations 2015

The process in which the structure and material content of mature peripheral nervous system myelin is kept in a functional state. (Gene Ontology, GO_0032287)

Link: http://amigo.geneontology.org/amigo/term/GO:0032287
Set type: biological process

Genes (7):
- PALS1 (protein associated with LIN7 1, MAGUK p55 family member)
- SOD1 (superoxide dismutase 1)
- NDRG1 (N-myc downstream regulated 1)
- AKT2 (AKT serine/threonine kinase 2)
- AKT1 (AKT serine/threonine kinase 1)
- FA2H (fatty acid 2-hydroxylase)
- SH3TC2 (SH3 domain and tetratricopeptide repeats 2)
